# scleroderma

Organism: Xenopus laevis
Source: Alliance of Genome Resources disease annotations
Evidence codes: IEA electronic annotation

A rheumatic disease that involves the abnormal growth of connective tissue, which supports the skin and internal organs.

Associated genes (1):
- mhc1-uaa.L (major histocompatibility complex, class I, UA alpha chain L homeolog): implicated via orthology, IEA based on HLA-A (Hsa)

Further genes annotated to more specific terms (109):
ace.L, adamts13.L, adipoq.L, adipoq.S, agt.L, agt.S, anxa5.L, anxa5.S, arpc2.L, arpc2.S, bank1.L, bdnf.L, bdnf.S, c3.L, c3.S, cav1.L, cav1.S, ccl20.L, ccl20.S, cd86.L, cd86.S, cenpc.L, cfb.L, cfb.S, clu.L,
col1a1.L, col1a1.S, cp.L, ctss.L, ctss.S, cxcl10.L, cxcl10.S, cxcl9.S, cxcr3.L, cxcr3.S, cxcr6.L, edn1.L, edn1.S, esr1.L, esr1.S, esr2.L, f2.L, f2.S, fbn1.L, fbn1.S, flt4.L, flt4.S, gpx3.L, gpx3.S, gstm1.S,
hgf.L, hgf.S, hmgb1.L, hmgb1.S, hnrnpl.L, hnrnpl.S, ifng.L, ifng.S, il10.L, il10.S, il13ra1.L, il13ra1.S, il1b.L, il1b.S, il1r1.S, il6.L, il6.S, irak1.L, irak1.S, jak2.L, jak2.S, jam3.L, jam3.S, kdr.L, kdr.S,
lta.L, lta.S, mmp1.L, mmp1.S, mmp3.L, mmp9.2.L, mmp9.2.S, mmp9.S, ngf.L, ngf.S, notch4.S, pecam1.L, pecam1.S, ptgs2.L, ptgs2.S, ptpn22.L, rbp4.L, rbp4.S, serpine1.L, serpine1.S, serpinf2.L, serpinf2.S, slc11a1.L, stat4.L, tap2.L,
tgfb1.L, tgfb1.S, tlr2.L, tlr2.S, top2a.L, vegfa.L, vegfa.S, vwf.L, wrn.L

Identifier: DOID:419
Synonyms: dermatosclerosis
Parent terms: is a rheumatic disease; is a collagen disease
Child terms with annotated genes: systemic scleroderma (107); localized scleroderma (7)
